congenital secretory sodium diarrhea 3
Mus musculus, Alliance of Genome Resources disease annotations

A secretory diarrhea that has material basis in homozygous or compound heterozygous mutation in the SPINT2 gene on chromosome 19q13.

Identifier: DOID:0060781
Synonyms: congenital secretory sodium diarrhea 3, syndromic; congenital secretory sodium diarrhea 3, with or without other congenital anomalies; congenital secretory sodium diarrhoea 3; congenital secretory sodium diarrhoea 3 syndromic; congenital secretory sodium diarrhoea 3 with or without other congenital anomalies; congenital sodium diarrhea
Parent terms: is a secretory diarrhea; is a autosomal recessive disease; is a congenital diarrhea; is a inherited metabolic disorder; is a Multiple Abnormalities
Evidence codes: IEA electronic annotation

Associated genes (1):
- Spint2 (serine protease inhibitor, Kunitz type 2): implicated via orthology, IEA based on SPINT2 (Hsa)
